Disease: left ventricular noncompaction
Species: Xenopus tropicalis
Database: Alliance of Genome Resources disease annotations
Description: An intrinsic cardiomyopathy characterized by distinctive (spongy) morphological appearance of the LV myocardium.
Identifier: DOID:0060480
Synonyms: left ventricular hypertrabeculation; LVNC; ncCM; non-compaction cardiomyopathy
Parent terms: is a intrinsic cardiomyopathy; is a Isolated Noncompaction of the Ventricular Myocardium
Child terms with annotated genes: dilated cardiomyopathy 1S (16); Dilated Cardiomyopathy with Left Ventricular Noncompaction (2)
Evidence codes: IEA electronic annotation

Associated genes (6):
- chd4 (chromodomain helicase DNA binding protein 4): implicated via orthology, IEA based on Chd4 (Mmu)
- dtna (dystrobrevin alpha): implicated via orthology, IEA based on DTNA (Hsa)
- mib1 (MIB E3 ubiquitin protein ligase 1): implicated via orthology, IEA based on MIB1 (Hsa)
- prdm16 (PR domain 16): implicated via orthology, IEA based on Prdm16 (Mmu)
- slc39a8 (solute carrier family 39 (zinc transporter), member 8): implicated via orthology, IEA based on Slc39a8 (Mmu)
- ywhae (tyrosine 3-monooxygenase/tryptophan 5-monooxygenase activation protein epsilon): implicated via orthology, IEA based on Ywhae (Mmu)

Further genes annotated to more specific terms (17):
- LOC100485637 (myosin-7)
- LOC100493121 (myosin-4)
- LOC100495065 (myosin-3)
- LOC100495212 (myosin-4-like)
- LOC100495802 (myosin-4-like)
- LOC100495968 (myosin-4)
- LOC101730386 (myosin-4-like)
- mybpc3 (myosin binding protein C3)
- myh13 (myosin, heavy chain 13, skeletal muscle)
- myh15 (myosin heavy chain 15)
- myh2 (myosin, heavy chain 2, skeletal muscle, adult)
- myh3 (myosin, heavy chain 3, skeletal muscle, embryonic)
- myh4 (myosin, heavy chain 4, skeletal muscle)
- myh4l (myosin heavy chain 4 like)
- myh7b (myosin, heavy chain 7B, cardiac muscle, beta)
- myh7l (myosin, heavy chain 7, cardiac muscle, beta)
- myh8 (myosin, heavy chain 8, skeletal muscle, perinatal)
